# folic acid binding

Organism: Rattus norvegicus
Source: Gene Ontology annotations
Aspect: molecular function
Evidence codes: IBA biological aspect of ancestor; IDA direct assay; IEA electronic annotation; ISO sequence orthology; TAS traceable author statement

Binding to folic acid, pteroylglutamic acid. Folic acid is widely distributed as a member of the vitamin B complex and is essential for the synthesis of purine and pyrimidines.

Genes annotated directly (11):
- Uros (uroporphyrinogen III synthase): enables, IDA PMID:6466301
- Folr1 (folate receptor alpha): enables, IEA; ISO
- Ftcd (formimidoyltransferase cyclodeaminase): enables, IEA
- Slc19a1 (solute carrier family 19 member 1): enables, IDA PMID:11600421; IBA
- Folr2 (folate receptor beta): enables, IEA; ISO
- Dhfr (dihydrofolate reductase): enables, ISO
- Dmgdh (dimethylglycine dehydrogenase): enables, IDA PMID:6159630; IDA PMID:6163778
- Tyms (thymidylate synthetase): enables, IDA PMID:7537805
- Sardh (sarcosine dehydrogenase): enables, IDA PMID:6163778
- Gnmt (glycine N-methyltransferase): enables, IDA PMID:17158459; IDA PMID:22037183; TAS PMID:8278367
- Mthfs (methenyltetrahydrofolate synthetase): enables, ISO

Shown not to apply (1):
- Izumo1r (IZUMO1 receptor, JUNO): enables, ISO

Identifier: GO:0005542
Synonyms: folate binding; vitamin B9 binding; vitamin M binding
Parent terms: is a vitamin binding; is a carboxylic acid binding; is a modified amino acid binding; is a heterocyclic compound binding
